intermediate conductance calcium-activated potassium channel activity
Homo sapiens, Gene Ontology annotations

Enables the transmembrane transfer of potassium by a channel with a unit conductance of 20 to 85 picoSiemens that opens in response to stimulus by internal calcium ions. Intermediate conductance calcium-activated potassium channels are more sensitive to calcium than are large conductance calcium-activated potassium channels. Transport by a channel involves catalysis of facilitated diffusion of a solute (by an energy-independent process) involving passage through a transmembrane aqueous pore or channel, without evidence for a carrier-mediated mechanism.

Identifier: GO:0022894
Synonyms: IK calcium-activated potassium channel activity; IK KCa channels; intermediate conductance KCa channels
Parent terms: is a calcium-activated potassium channel activity
Aspect: molecular function
Evidence codes: IBA biological aspect of ancestor; IDA direct assay; IEA electronic annotation

Genes annotated directly (1):
- KCNN4 (potassium calcium-activated channel subfamily N member 4): enables, IDA PMID:10026195; IDA PMID:10961988; IDA PMID:11425865; IDA PMID:15831468; 9 more
